microRNA set: RP11-466C23.4
Species: Homo sapiens
Database: miEAA, NPInter mature

microRNAs (1):
hsa-miR-106a-3p
